Gene set: Subclinical Hypothyroidism
Species: Homo sapiens
Database: Harmonizome dataset DisGeNET Gene-Disease Associations
Link: https://www.disgenet.org/browser/0/1/0/C0271790
Set type: disease
Association: gene-disease associations curated from genetic association studies
Measurement: genetic association by data aggregation from genome-wide association and other genetic association studies

Genes (34):
- ABCB11 (ATP binding cassette subfamily B member 11)
- ANGPTL3 (angiopoietin like 3)
- ANPEP (alanyl aminopeptidase, membrane)
- APOA1 (apolipoprotein A1)
- ATP8B1 (ATPase phospholipid transporting 8B1)
- BEST1 (bestrophin 1)
- BMP4 (bone morphogenetic protein 4)
- CRP (C-reactive protein)
- DMD (dystrophin)
- DUOX2 (dual oxidase 2)
- FGF23 (fibroblast growth factor 23)
- GDF15 (growth differentiation factor 15)
- GNAS (GNAS complex locus)
- IFNA1 (interferon alpha 1)
- IFNA13 (interferon alpha 13)
- LIF (LIF interleukin 6 family cytokine)
- LPA (lipoprotein(a))
- LRPAP1 (LDL receptor related protein associated protein 1)
- NUCB2 (nucleobindin 2)
- PAX8 (paired box 8)
- PDE8B (phosphodiesterase 8B)
- PRL (prolactin)
- RARRES2 (retinoic acid receptor responder 2)
- RBP4 (retinol binding protein 4)
- RYR2 (ryanodine receptor 2)
- SERPINE1 (serpin family E member 1)
- SLC12A3 (solute carrier family 12 member 3)
- SLC2A4 (solute carrier family 2 member 4)
- TG (thyroglobulin)
- TNF (tumor necrosis factor)
- TPO (thyroid peroxidase)
- TRH (thyrotropin releasing hormone)
- TSHR (thyroid stimulating hormone receptor)
- XBP1 (X-box binding protein 1)
